# male gamete generation (GO:0048232)

Organism: Caenorhabditis elegans
Source: WormEnrichr library GO Biological Process AutoRIF
Set type: genes linked to the term through PubMed papers that mention both

Genes (14):
F15E6.3, fog-3, gld-1, him-3, let-363, mpk-1, pat-2, pat-3, puf-8, spe-42, spe-9, unc-119, unc-54, xol-1
